Organism: Mus musculus
Source: Enrichr library Allen Brain Atlas
Set type: genes expressed above or below the brain average in a brain structure
Resource: http://www.brain-map.org/

Up-regulated or higher (301):
Abhd12b, Acot1, Acot4, Acot8, Acsm5, Adam2, Adamts14, Adamts19, Adamts3, Adarb1, Adarb2, Adgrf5, Agfg1, Amn, Ankrd34c, Ap3d1, Arhgap28, Arl1, Arr3, Asf1a, Atad2b, Atm, Bcl7c, Bhlha9, Bnipl,
Btbd9, Btc, C1ql2, C21ORF91, Cacna1c, Carmil1, Ccdc117, Ccdc121, Ccdc136, CCDC169-SOHLH2, Ccdc85a, Cd93, Cdh5, Cdh9, Cel, Chsy1, Ckap4, Clec10a, Clk4, Clmn, Clvs2, Col1a2, Cops7b, Cpsf6, Crlf1,
Cry1, Crybb3, CSHL1, Gip, Ctnnd1, Ctsf, Cxcl5, Cyp7b1, Dcakd, Dgka, Cit, Dkk1, Dmrt1, Dnajc5b, Dpy19l2, Dsg2, Dsp, Dusp18, Eef1akmt2, Egr4, Eif5a, Ell3, Eml3, Etv2, Fam110c,
Fam163b, Fam180a, Fbxl21, Fem1c, Fgf21, Fgfbp3, Fkbp10, Fkbp5, Fmo4, Foxd1, Foxd4, Fuz, Fyco1, Gabra5, Gabrd, Galnt5, Gbp6, Rgs16, Get1, Gjb3, Gjc1, Glis3, Gnat1, Gnrh1, Gpc4,
Gpr12, Gpr3, Grb14, Grid2ip, Grm1, Grxcr1, Hdac10, Hephl1, Hic1, Higd1c, Hoxb4, Hs2st1, Hsf2bp, Ifit2, Igf2, Il10, Il18r1, Il1r1, Il9r, Immp2l, Inpp4b, Irag1, Irf2, Kcnc2, Kctd4,
KIAA0100, Klrb1, Knl1, Krt27, Krt8, Lat, Lef1, LHFP, Lhx4, Lrrc19, Lsm12, Ly6g5b, Mad2l1, Med12, Mfap3, Micall2, Mindy3, Mri1, Mrps28, Ms4a3, Mtfp1, Mustn1, Myl2, Myom1, Nans,
Ndufs3, Nfkbil1, Nlrp4e, Npas4, Nr1i3, Nr2e3, Nr3c2, Nt5e, Ntng1, Nup37, Nyx, Or11h6, OR2T8, Or4k2, Or4q3, Or6s1, Or8i2, Orai2, Osmr, Otop3, Pabpc1, Pakap, Palld, Pcdha2, Pdcd1lg2,
Pdp1, Pex26, Pgm5, Phex, Pi4k2b, Pias2, Pkdrej, Pkia, Pkp2, Plcb4, Plcz1, Plekhg1, Plk5, Plxnc1, Pnma3, Ppm1m, Ppp1r27, Ppp2r5d, Prdm5, Prdm6, Prf1, Prkcd, Prox1, Prss58, Psmd6,
Ptpn3, Rab37, Rasl10a, Reep2, Rev1, Rfx3, Rhbg, Rnase12, Rora, Rpl18a, Rras2, Rreb1, Rxfp2, SAA2-SAA4, Samd5, Scaf11, Scarb1, Sec24d, Sema4a, Sema5a, Septin10, Serpinb13, Serpinb2, Sfmbt2, Sh3bp5,
Sh3d19, Sh3tc2, Shisa9, Shisal1, Sipa1l3, Siral2, Sla2, Slamf6, Slc13a3, Slc15a1, Slc22a13, SLC22A25, Slc22a6, Slc25a41, Slc25a45, Slc29a1, Slc29a4, Slc35e4, Slc39a6, Slc44a5, Slc6a20b, Slf2, Slitrk6, Smtnl2, Spon1,
Stxbp6, Sult1b1, Surf6, Syt9, Tacc3, Taf9b, Tafa4, Tanc1, Tbck, Tcf7l2, Tdo2, Tdrd5, Teddm1a, Terb1, Tle1, Tmem52, Tmem61, Tnfrsf25, Tnnt1, Tomm6, Tprg1, Trim26, Tspo2, Uck2, Ugt1a1,
Ugt2a1, Unc13c, Usp26, Usp36, Usp51, Uxt, Vangl1, Vcam1, Vgll2, Vps18, Vps72, Vsig8, Vtn, Vwa3b, Wdr38, Wfdc8, Wnt1, Ybey, Zbtb20, Zbtb6, Zfp750, Zfp804a, Zkscan17, Zmat4, ZNF384,
Zp3

Down-regulated or lower (300):
Casc3, Gdf3, Gkap1, Vegfb, Vars1, Gnb3, Dio1, ERVFRD-1, Hdac3, Mrps18a, Zfp518a, Cdc34, Plk3, Ralb, Idua, Jag2, Eny2, Tyw2, Nodal, Fastkd2, Stk40, Ntaq1, Cdk2ap1, Ghrh, Usp32,
Sc5d, Srgap3, Bckdk, Pdcd6, Slc33a1, Rnf115, Tcp11l1, Slc7a5, Mrps2, Wdpcp, C11ORF73, Gabra3, Mrps23, Apc2, Rfc3, Dpysl2, Sec61a2, Rpp21, Gabarap, St6galnac1, Gys1, Mgarp, Lsg1, Utrn, Exosc4,
Cct6a, Yju2, Ftmt, Gc, Itfg2, Patz1, Klhl14, Zfp407, Htatip2, Ankrd34b, Mmp7, Mrps6, Tmem132d, Mtmr6, Cdc50b, Etfdh, Minar1, Snx13, Jam2, Bbs5, Med23, Fkbp3, Rragb, Slbp, Kcnt1,
Isg15, Elmod2, Dgcr2, Cul4a, Nit2, Rida, Drc2, Ebi3, Rnaseh1, Fech, Prmt3, Tmed4, Dach2, Stambpl1, Elp3, Hmgxb3, Nme2, Trappc4, Kcnip1, Cpne3, Scarb2, Syce1, Lsm10, Leo1, C20ORF194,
Tmed3, Slc20a1, Txndc12, Fam53c, Golga5, Nme5, Tmem185a, Rassf2, Camsap3, Sirt4, Hck, Fads3, Mospd3, Ptger1, Akr1d1, Tcf15, Riox2, Or1d2, Dmwd, Ppih, Fcna, Clec5a, Kif5c, Drc3, Rhbdl3,
Tasp1, Phlpp2, Cops3, Fibp, Slc1a4, Rragc, Bex3, Snapc1, Mindy1, Slc61a1, Ttc9c, Xiap, Edem1, Stx16, Mtor, Yars2, Nsun6, Dnaaf5, Birc5, Dmbx1, Spcs2, Kctd8, Arl6, Dnajb7, Pmepa1,
Anxa9, Tnpo1, Pigf, Paip2b, Cpne1, Il20, Upb1, Crybg2, Wdtc1, Nap1l4, Abca2, Eaf2, Plg, Abhd11, Tnfrsf14, Rps6ka6, Grhl2, Zfp628, Rax, Acly, Ndufb4, Tmem147, Cops6, Grem1, Commd10,
Slc17a2, Cdc37l1, Itga2b, Pnpo, Bean1, Abraxas2, Myo10, Ncoa7, Nrg4, Uso1, Abhd8, Tbx3, Chaf1b, Cln6, Bsdc1, ZNF266, Castor2, Dhrs13, Hibch, Plekhb2, Ppp1r3f, Cpxm1, Retreg1, Arl2, Ostm1,
ZNF208, Prkn, LOC101929469, Specc1l, Cyb5d1, Ugp2, Thumpd2, Gpr75, Rubcnl, mt-Nd3, Drc7, Ccdc18, Tbc1d23, Zmpste24, Lin28b, Depdc7, Npr3, Cnga2, Dnmt3a, TNFRSF10A, Stk11ip, Ubl5, Fggy, Tapbp, Arid3a,
Cyb561d2, Zfand2a, Tyw3, Bace1, Fcf1, Xirp2, Dnaaf11, Bmp10, Srd5a3, Veph1, Fhad1, Xkr6, Blvra, Tsc22d1, Cimap1c, Gnai1, Eef1e1, Cdc42bpg, Cdh18, Fpgs, Pnpla5, Ankfn1, Ppp2r2b, Spred3, Bank1,
Gatad1, Bmpr1b, Atox1, Pptc7, ZNF395, N4bp3, Pgrmc2, Zfp385b, Vat1l, Fam149a, Ctdp1, St6galnac4, Csnk1g2, Atp6v1a, Slc72a1, Omg, Letm2, Snrpd3, Mlana, Ccnh, Gimap4, Cftr, Aarsd1, Fosl1, Phb1,
Mrpl12, Ppm1a, Gch1, Nt5dc1, Syt4, Grip2, Cmtm4, Slc35f4, Zfp879, Mob3a, Slc25a25, Scamp3, Fig4, Or4n5, Chac1, TAS2R16, Fam168b, Dand5, Usp9x, Zfp661, Mcm3ap, Tigd3, Mettl14, Socs5, Vapa

Gene set: dorsal subnucleus of MG
